Organism: Bos taurus
Source: Gene Ontology annotations
Aspect: biological process
Evidence codes: ISS sequence or structural similarity

Genes annotated directly (1):
- SOD1: involved in, ISS

Further genes annotated to more specific terms (13):
- ADPRS (ADP-ribosylserine hydrolase)
- APOA4 (apolipoprotein A4)
- CCS
- CYGB (cytoglobin)
- F1MNQ4
- MB (myoglobin)
- MT3 (metallothionein 3)
- NQO1 (NAD(P)H quinone dehydrogenase 1)
- PARK7 (Parkinsonism associated deglycase)
- PRDX1 (peroxiredoxin 1)
- PRDX2 (peroxiredoxin 2)
- SOD2
- SOD3

GO term: response to superoxide
Any process that results in a change in state or activity of a cell or an organism (in terms of movement, secretion, enzyme production, gene expression, etc.) as a result of a superoxide stimulus. Superoxide is the anion, oxygen-, formed by addition of one electron to dioxygen (O2) or any compound containing the superoxide anion.
Identifier: GO:0000303
Parent terms: is a response to oxygen radical
Child terms with annotated genes: cellular response to superoxide (14)
